Organism: Mus musculus
Source: Gene Ontology annotations
Aspect: biological process
Evidence codes: IMP mutant phenotype

Genes annotated directly (2):
- Nrk (Nik related kinase): acts upstream of or within, IMP PMID:21715335
- Phlda2 (pleckstrin homology like domain, family A, member 2): acts upstream of or within, IMP PMID:26476147

GO term: regulation of spongiotrophoblast cell proliferation
Any process that modulates the rate, frequency or extent of spongiotrophoblast cell proliferation.
Identifier: GO:0060721
Parent terms: is a regulation of cell proliferation involved in embryonic placenta development
Regulates: regulates spongiotrophoblast cell proliferation
